Organism: Homo sapiens
Source: Harmonizome dataset Pathway Commons Protein-Protein Interactions
Set type: interacting protein
Association: protein-protein associations from low-throughput or high-throughput protein-protein interaction data
Measurement: association by data aggregation

Genes (356):
SQOR, ZC3H18, MED12L, ACTC1, B4GALT5, BUB1, RUNX2, DENND6B, PITX2, WDFY3, ZFHX3, ARFGAP1, TRAP1, MFHAS1, ADAMTS20, TNR, GALNT11, ZNF586, PDLIM4, SH3RF1, FZD10, TNS2, HADHB, SNRPD2, CEP170,
TMPRSS11A, TRABD2A, ST3GAL4, ST6GAL1, GALNT4, PHF6, SGO2, PLA2G4A, FERMT3, KCNG3, CEP55, RPP30, HIRA, MIDEAS, MAST4, ANLN, PTBP1, CYBA, GALNT13, GALNT5, GALNT16, GFPT1, FANCM, TDG, SEC11C,
ARID5B, AJAP1, MAP7D1, BRWD1, FRMPD4, H3-3A, ZNF354B, ARID4B, NPR1, INSM1, GALNT17, ARG1, HCFC2, ATM, CFAP91, RALGAPA1, B3GNT8, MYC, RAB11FIP5, GPR158, MCM4, HSPB1, SMARCA5, XYLT1, TPP1,
ZNF541, EP400, PLEKHH1, CPSF2, SACS, PML, ABCB1, GALNT15, IGF2BP2, CDV3, MIB1, SYNE1, ZZEF1, CROCC, ERBIN, HK1, TXN, HOXA10, GALNT12, CSMD2, EPC1, NCOR1, OBSCN, POLG, LRP1B,
ACACB, DUSP15, TPH1, EHHADH, TEX2, MAX, GABRR1, PGD, RFX7, NPC1L1, FAM117B, GALNT18, GCNT4, GALNT1, CLSTN1, PADI2, MAGEB10, QTGAL, POLR3A, DDX51, ETV6, RRP1B, SBNO2, GALNT9, CTR9,
B3GNT3, H1-1, PPA2, LIMS1, RIMS2, C1GALT1C1, RPL26L1, KIF20B, USP36, ST3GAL2, DDX24, RAG1, LGALS7B, FRMD6, RPS2, GTF3C4, MAGI1, B3GNT5, NAIP, PRG4, NPTX2, PKM, PFDN2, CKAP4, MYO1D,
SMYD4, ABRA, USP48, TRAK1, TUFM, KIF12, KIAA0319, IL1B, MRGBP, MAP1A, PRR11, GALNT14, BICRA, FLNA, UQCRFS1, CACNA1G, LOX, MAP3K5, RPS16, KANK2, SHANK2, ZBTB40, ABCA9, PSMA3, ST6GALNAC3,
DHX58, SDF4, AP4B1, PALD1, KMT2A, ADNP, PPIP5K2, XKRX, ATP6V1D, CNOT11, ZNF106, NFIL3, C4A, GALNT6, RPS21, IL16, CDC26, MAP3K1, ST6GALNAC2, NOMO2, B3GNT4, RBFOX2, ETV3, BRD10, SMTN,
ST3GAL1, TBL2, GEMIN5, SNX19, B3GNT7, B4GALT6, EXOSC1, C1GALT1, JUN, KALRN, MRPL14, QPCTL, CLEC11A, GALNTL6, MATN4, CALD1, POP4, FAF2, SDHA, CNTN5, DENND3, SUCLG2, GALNT3, CBFB, CAVIN3,
BAHCC1, SNRPF, PRRC2A, LCN12, H2AZ1, USP10, YAF2, TMEM131L, GALNT10, SIPA1L3, FASTKD1, DDX47, RUNX1, SMC6, KLF10, B3GNT9, NUP98, DNAJB12, SAMD9L, DIP2B, SPATA31H1, FN1, LGALS1, TENM2, SERPINH1,
ABCA1, ACACA, H2BC14, RBM10, HSD17B4, MRTFA, RAD50, IMMT, DIRAS2, DACT1, CTBP1, GCNT3, ELFN1, TRRAP, ALPK3, ZNF740, RBFA, ST3GAL3, SUCLG1, MAP3K7, NCOR2, ERP44, RPRD2, DYNC1LI1, CFL1,
CSF1, KARS1, PCBP2, MYO18A, GALNT8, GALNTL5, LUZP1, UBA1, SETX, ST6GALNAC6, TUBA4A, DPM1, PPP2R3B, MTRF1, ATP5F1C, HNRNPC, GCNT2P1, CNOT4, PLOD2, UBTF, WIPF1, GCNT1, H2AC4, TNPO1, MCTP2,
TNFRSF18, PSMC1, ST6GALNAC4, FOSL2, GCNT7, AHNAK2, TUBB3, AGK, FOXC2, DYNLRB1, RBM39, MCF2L2, CENPV, SLC25A10, RPS27L, FZR1, RRM1, NAV3, GALNT2, SHE, MUC3A, NRDC, ZBTB18, ZC3H7B, GALNT7,
PDS5B, AIFM2, PRKAR1B, ITGAL, TUBB6, ZNF703, CDK5RAP2, HOXB5, OTUD4, UBA52, CDC42EP1, OPHN1, GSK3B, CCM2L, PSMD2, BPTF, PHF20, B3GNT2, PDHA2, ATP5PO, CALCOCO2, LBX2, TAF2, DNAH8, CYP2U1,
TRPM1, CHAF1B, PREX2, AGPAT1, B3GNT6, AHNAK

Gene set: MUC5AC
mucin 5AC, oligomeric mucus/gel-forming.  (NCBI Entrez Gene Database, 4586)
Link: http://www.ncbi.nlm.nih.gov/gene/4586
